dolichyl-diphosphooligosaccharide-protein glycotransferase activity
Homo sapiens, Harmonizome dataset GO Molecular Function Annotations 2015

Catalysis of the reaction: dolichyl diphosphooligosaccharide + protein L-asparagine = dolichyl diphosphate + a glycoprotein with the oligosaccharide chain attached by glycosylamine linkage to protein L-asparagine. (Gene Ontology, GO_0004579)

Link: http://amigo.geneontology.org/amigo/term/GO:0004579
Set type: molecular function

Genes (8):
- DDOST (dolichyl-diphosphooligosaccharide--protein glycosyltransferase non-catalytic subunit)
- RPN2 (ribophorin II)
- OSTC (oligosaccharyltransferase complex non-catalytic subunit)
- STT3A (STT3 oligosaccharyltransferase complex catalytic subunit A)
- TUSC3 (tumor suppressor candidate 3)
- STT3B (STT3 oligosaccharyltransferase complex catalytic subunit B)
- RPN1 (ribophorin I)
- DAD1 (defender against cell death 1)
